# Lsm2-8 complex

Organism: Gallus gallus
Source: Gene Ontology annotations
Aspect: cellular component
Evidence codes: IBA biological aspect of ancestor; IEA electronic annotation

A heteroheptameric, nuclear protein complex composed of Lsm2, Lsm3, Lsm4, Lsm5, Lsm6, Lsm7, and Lsm8, or orthologs thereof, that selectively binds to snRNAs, in particular U6 or U6atac snRNAs, and also to unspliced transcripts localized within the nucleus.

Genes annotated directly (2):
- LSM4 (LSM4 homolog, U6 small nuclear RNA and mRNA degradation associated): part of, IEA
- LSM5 (LSM5 homolog, U6 small nuclear RNA and mRNA degradation associated): part of, IBA

Identifier: GO:0120115
Parent terms: is a Sm-like protein family complex
